Organism: Mus musculus
Source: Enrichr library Allen Brain Atlas
Set type: genes expressed above or below the brain average in a brain structure
Resource: http://www.brain-map.org/

Up-regulated or higher (301):
Abca6, Abcc10, Adat2, Adcy4, Adcy7, Als2, Amdhd2, Ankrd49, APOBEC3B, Asb17, Ascl2, Atox1, Atp6v1b1, Bace1, Bckdk, Bcl2, Bcl6, Bcl7b, Best2, Bfar, Blmh, C10ORF10, C2cd2, C2cd3, C2ORF47,
C3ORF62, C8ORF4, Cacybp, Calcb, Capn2, Caskin2, Ccdc77, Ccl19, Ccr3, CCT8L2, Cd300c, Cd55, Cdc42bpg, Cdkn2aip, Cdkn2d, Cdx4, Cenpw, Cep290, Cfap53, Cgrrf1, Chat, Cimap1a, Cisd2, Clec4a2, Cmtm3,
Col4a2, Col9a1, Commd9, Coq7, Cpvl, Cripto, Crygb, Csrp2, CST9L, Dcaf10, Dcdc2a, Diaph3, Dis3, Dmrt3, Gpt, Dpagt1, Dppa4, Dpys, Dqx1, Dusp22, Eaf1, Eci2, Eefsec, Eif1ad, Elmod3, Elovl3,
Eml4, Epc2, Esyt1, Evi2a, Exosc3, Fance, Fbln7, Fbn2, Fbxl18, Fbxl4, Fbxo40, Fchsd2, Fermt3, Fgr, Fstl1, G6pc2, Galk2, Garin2, Gbx2, Gen1, Gjb5, Glrx, Glud1, Gnat1, Golt1a,
Gpc2, Gphn, Grin3b, Gsc, Gstm4, Gsr, Hars1, Hccs, Hdx, Hibch, Hmgxb4, Hscb, Hspb2, Hspb8, Htr3b, Ifngr2, Igf2bp3, Il1rl1, Ints2, Irgc, Isg15, Isl1, Itga3, Itgb1bp2, Itpr3,
Kazald1, Kcne4, Kcnj14, Kcnq4, Kctd10, Khk, Kif5b, Krt13, Krt25, Krt26, Lap3, Lck, Ldlrap1, Lgals1, Lgals8, Lhx4, Lias, Lifr, Lipa, Litaf, Lsg1, M6pr, Mageb1, Gckr, Matn1,
Med4, Mettl14, Mia2, Mis18bp1, Mmp9, Mms22l, Mpnd, Mppe1, Mrgprx1, Mrpl12, MS4A6A, Mtap, Muc5b, Mypn, N4bp2, Nck1, Nectin4, Nmb, Nr1i3, Nsmaf, Nuak1, Nudt21, Nup42, Nup43, Nutf2,
Oma1, OR4C45, Orc5, Osbpl6, P2rx6, P2ry2, Pacrg, Pappa, Parva, Pcbp3, Pcdhgb5, Pdgfd, Peli3, Pex14, Pfdn1, Pfkfb2, Pfn3, Pgls, Pglyrp2, Phkg1, Phox2b, Pigh, Plau, Plcd4, Pomt1,
Popdc3, Ppl, Ppm1a, Ppp2r2b, Prcp, Prdx1, Prps2, Prune2, Pstpip1, Ptcd2, Pus7l, Pwwp3b, Rabl2, Rarres1, Rassf9, Rbak, Reep4, Rfk, Rftn2, Rgs19, Rnaseh2a, Rnaseh2c, Rpp14, Rps6kb1, Rrp36,
Rtp1, Rwdd2b, Rxfp2, Ryk, Sack1e, Samd3, Samd4, Sarm1, Saxo6, Sbno2, Scn9a, Sdf2, Sgpp1, Shh, SI, Sigmar1, Sla2, Slc10a4, Slc18a3, SLC22A24, Slc25a34, Slc39a11, Slc45a3, Slc6a4, Slc9a8,
Snip1, Spdya, Spice1, Spr, Stambpl1, Stat3, Sun5, Sync, Syt3, Taf6l, Tasp1, Tcf15, Tgfbrap1, Timm50, Tlr7, Tlx1, Tmem150b, Tmem207, Tmem213, Tmem216, Tmem238, Tmem245, Tmem86b, TPD52L3, Tpp2,
Trex2, Trim42, Trim68, Trip4, Tsga10ip, Tsks, Tspo2, Tti2, Ube2f, Ufsp1, Urb1, Usp25, Vav1, Vipr2, Wdr59, Wdr72, Wnt5b, Wnt8b, Zcwpw2, Zfand5, Zfp42, Zfp511, Zmym1, ZNF764, Zpbp

Down-regulated or lower (300):
Abcb4, Dcc, Ablim3, Acrv1, Actn2, Adam30, Adamdec1, Adamts8, Adarb2, Adsl, Agr3, Ak4, Alpk3, Ang, Angpt4, Ankrd28, Apol6, Arfgap2, Arl6ip5, Arsj, Avl9, Avpr1a, B3gat2, Bbs1, Bbx,
Bcl3, Bcl9, Bex4, Bpifb2, Bsx, Btg1, C11ORF91, C12ORF57, C16ORF91, C16ORF96, C1ORF146, C1qtnf6, C2ORF73, C2ORF81, C4ORF36, C6ORF15, Casp2, Casz1, Cbll1, Cbx7, Cby1, Ccdc134, Ccdc138, Ccdc27, Ccdc90b,
Ccnd1, Cdc42ep4, Cdca4, Cdon, Cel, Ces4a, Cgref1, Chml, Cimip2b, Clp1, Clpx, Cntln, Cntnap3, Col25a1, Cpne5, Csgalnact1, Cuedc1, Cwh43, Cxcl5, CXORF66, Cyp17a1, Cyp7b1, Dapp1, Dcdc5, Dctn4,
Ddx31, Dpy19l2, Dscam, Dus4l, Eapp, Ebf2, Eif5a, Elf1, Enoph1, Esr2, Fam117b, Fam76a, Fam81b, Fbxw4, Fcgr2b, Fem1b, Fmnl3, Fos, Fsd1l, Fuca1, Fxyd1, Gas2l1, Gdpd2, Gldc, Gnai2,
Gpr142, Gpr179, Gpr4, Gprasp3, Gprc6a, Grb7, Gria1, Gsg1, Gstm1, Gsx1, Gtf3a, Hnf4g, Hoxa7, Hoxb1, Ifne, Il17f, Il17ra, Il20, Il20ra, Il4, INS, Itch, Itgam, Kcna4, Kcng3,
KIAA1751, KIAA2018, Klf6, Klrb1, Kprp, Lamb1, Lamp3, Lcn6, Lingo2, LOC101929327, Lrit1, Lrrc15, Lrrc3b, Lrrc8d, Mageb18, Mapk4, Mc3r, Mdm4, Mettl22, Mid1, Mpped2, Mpzl3, Mrpl14, Mtbp, Mtch1,
Myo15a, Myo1b, Myo5c, Myod1, Mzf1, Nags, Ncapg, Nedd8, Neurl2, Nfe2l1, Nfkbil1, Ngrn, Nhlh2, Nlrc4, Nos3, Npas2, Nr2c2, Nrarp, Nt5c2, Ntsr2, Nus1, Opn4, Or10a2, Or4m1, Or4n5,
Or51i2, Osgep, Otoa, Otog, Pcca, Pcdhga6, Pcdhga7, Pdcd1, Pdgfc, Pea15a, Pkp4, Pla2g4f, Plpp2, Ppic, Ppie, Ppp1r11, Pprc1, Prf1, Prkca, Prlhr, Prox1, Prr15, Prrc1, Psme3ip1, Ptprn2,
Rab20, Rai14, Ramp2, Rassf10, Rd3, Rgl3, Rgs8, Rgsl1, Rnase10, Rnase9, Zfp36, Rnf215, Rpl30, RSPH3, Samd12, Sap30bp, Cd36, Sec61b, Senp2, Sergef, Serpina7, Serpinb11, Serpinb7, Sestd1, Sgsm2,
Sil1, Slc1a6, Slc25a38, Slc25a44, Slc26a7, Slc2a13, Slc35f1, Slc5a12, Slc66a2, Slc6a19, Slco2a1, SLCO6A1, Snap29, Snx4, Spef1, Spint1, Srebf1, Srsf9, Ssr4, St6galnac2, Stk38, Stx5a, T, Tab2, Taf1,
Taf5, Taf6, TAS2R16, Tcfl5, Tdp1, Tet2, Tfap2c, Tfap2d, Tgfb1, Themis, Tmem107, Tmem151a, Tmem179b, Tmem200a, Tmem201, Tmem212, Tmem52, Tmprss4, Tnc, Tnfaip3, Tnfsf15, Tnfsf4, Toe1, Tollip, Tpm3,
Trem1, Triobp, Trpc3, Trpc7, Tssc4, Uba2, Upf2, Utp23, Vhl, Vrk1, Wfdc1, Wiz, Xkr5, Zbtb33, Zdhhc22, Zfp207, Zfp28, Zfp428, Zfp865, Zhx3, ZNF286A, ZNF384, ZNF665, ZNF7, Zw10

Gene list: nucleus of the central acoustic tract
